# Mitochondrial Cardiomyopathy

Organism: Homo sapiens
Source: Rat Genome Database disease ontology annotations
Evidence codes: IAGP association of genotype and phenotype; IDA direct assay

A group of diseases in which the dominant feature is the involvement of the cardiac muscle, associated with abnormal mitochondria function.

Genes annotated directly (5):
- FXN (frataxin): treatment, IDA PMID:24705334
- GATB (glutamyl-tRNA amidotransferase subunit B): IAGP from ClinVar PMID:30283131
- MT-CYB (mitochondrially encoded cytochrome b): IAGP from ClinVar
- MT-TL2 (mitochondrially encoded tRNA leucine 2 (CUN)): IAGP from ClinVar PMID:21882289
- PPA2 (inorganic pyrophosphatase 2): IAGP from ClinVar PMID:25741868

Identifier: DOID:9000777
Synonyms: Mitochondrial cardiomyopathies
Parent terms: is a cardiomyopathy; is a mitochondrial metabolism disease
